# SNU119

Organism: Homo sapiens
Source: Harmonizome dataset CCLE Cell Line Gene Mutation Profiles
Set type: cell line
Association: gene-cell line associations by mutation of gene in cell line
Measurement: gene mutation by hybrid capture sequencing

cell line derived from ovary (Cancer Cell Line Encyclopedia)

Genes (92):
- ADAM28 (ADAM metallopeptidase domain 28)
- IRAK2 (interleukin 1 receptor associated kinase 2)
- RGS22 (regulator of G protein signaling 22)
- VEGFC (vascular endothelial growth factor C)
- NEK5 (NIMA related kinase 5)
- HIF1A (hypoxia inducible factor 1 subunit alpha)
- NUP133 (nucleoporin 133)
- NR1H2 (nuclear receptor subfamily 1 group H member 2)
- KTN1 (kinectin 1)
- RELA (RELA proto-oncogene, NF-kB subunit)
- SS18L1 (SS18L1 subunit of BAF chromatin remodeling complex)
- NCAM1 (neural cell adhesion molecule 1)
- RANBP17 (RAN binding protein 17)
- ROBO1 (roundabout guidance receptor 1)
- MLKL (mixed lineage kinase domain like pseudokinase)
- MAML3 (mastermind like transcriptional coactivator 3)
- BCR (BCR activator of RhoGEF and GTPase)
- OBSCN (obscurin, cytoskeletal calmodulin and titin-interacting RhoGEF)
- MAPK3 (mitogen-activated protein kinase 3)
- ETV1 (ETS variant transcription factor 1)
- CHL1 (cell adhesion molecule L1 like)
- SDHC (succinate dehydrogenase complex subunit C)
- PDE4DIP (phosphodiesterase 4D interacting protein)
- CLTCL1 (clathrin heavy chain like 1)
- DACH1 (dachshund family transcription factor 1)
- STK31 (serine/threonine kinase 31)
- TP63 (tumor protein p63)
- PGR (progesterone receptor)
- ARNT (aryl hydrocarbon receptor nuclear translocator)
- MYC (MYC proto-oncogene, bHLH transcription factor)
- PAX3 (paired box 3)
- NPRL2 (NPR2 like, GATOR1 complex subunit)
- BCL9 (BCL9 transcription coactivator)
- AKAP6 (A-kinase anchoring protein 6)
- BMP4 (bone morphogenetic protein 4)
- CHIC2 (cysteine rich hydrophobic domain 2)
- ITPR2 (inositol 1,4,5-trisphosphate receptor type 2)
- TP53 (tumor protein p53)
- GRIA3 (glutamate ionotropic receptor AMPA type subunit 3)
- NEK3 (NIMA related kinase 3)
- MSH6 (mutS homolog 6)
- DNAH8 (dynein axonemal heavy chain 8)
- TLR4 (toll like receptor 4)
- FN1 (fibronectin 1)
- CARD10 (caspase recruitment domain family member 10)
- ADGRG4 (adhesion G protein-coupled receptor G4)
- KLK7 (kallikrein related peptidase 7)
- STAT5A (signal transducer and activator of transcription 5A)
- TTN (titin)
- AKAP12 (A-kinase anchoring protein 12)
- TMEM123 (transmembrane protein 123)
- CASP4 (caspase 4)
- TYRO3 (TYRO3 protein tyrosine kinase)
- FCRL4 (Fc receptor like 4)
- MYLK (myosin light chain kinase)
- GRIN2A (glutamate ionotropic receptor NMDA type subunit 2A)
- CDK13 (cyclin dependent kinase 13)
- GLG1 (golgi glycoprotein 1)
- LATS1 (large tumor suppressor kinase 1)
- RECQL4 (RecQ like helicase 4)
- IL17RD (interleukin 17 receptor D)
- PTK7 (protein tyrosine kinase 7 (inactive))
- PTPN22 (protein tyrosine phosphatase non-receptor type 22)
- CDK11B (cyclin dependent kinase 11B)
- FMN2 (formin 2)
- PASK (PAS domain containing serine/threonine kinase)
- CNTN6 (contactin 6)
- KIT (KIT proto-oncogene, receptor tyrosine kinase)
- ABI1 (abl interactor 1)
- SULF1 (sulfatase 1)
- ALS2 (alsin Rho guanine nucleotide exchange factor ALS2)
- BTG1 (BTG anti-proliferation factor 1)
- NPR1 (natriuretic peptide receptor 1)
- AKAP9 (A-kinase anchoring protein 9)
- MLLT6 (MLLT6, PHD finger containing)
- CEP43 (centrosomal protein 43)
- FOXP1 (forkhead box P1)
- MAP3K5 (mitogen-activated protein kinase kinase kinase 5)
- INPP4B (inositol polyphosphate-4-phosphatase type II B)
- CLPTM1L (CLPTM1 like)
- CACNB2 (calcium voltage-gated channel auxiliary subunit beta 2)
- TFR2 (transferrin receptor 2)
- DGKB (diacylglycerol kinase beta)
- NUP98 (nucleoporin 98 and 96 precursor)
- GUCY2C (guanylate cyclase 2C)
- AAK1 (AP2 associated kinase 1)
- CHD5 (chromodomain helicase DNA binding protein 5)
- SMC2 (structural maintenance of chromosomes 2)
- TGFB2 (transforming growth factor beta 2)
- BRSK1 (BR serine/threonine kinase 1)
- NPM1 (nucleophosmin 1)
- GLYATL2 (glycine-N-acyltransferase like 2)
